# calcitonin gene-related peptide receptor activity

Organism: Mus musculus
Source: Gene Ontology annotations
Aspect: molecular function
Evidence codes: IBA biological aspect of ancestor; IDA direct assay; IEA electronic annotation; IGI genetic interaction; ISO sequence orthology

Combining with a calcitonin gene-related polypeptide (CGRP) to initiate a change in cell activity.

Genes annotated directly (4):
- Calcrl (calcitonin receptor-like): enables, IGI with Calca PMID:8582325; IBA; IEA; ISO
- Ramp1 (receptor (calcitonin) activity modifying protein 1): enables, ISO
- Crcp (calcitonin gene-related peptide-receptor component protein): enables, IDA PMID:9322931
- Calcr (calcitonin receptor): enables, IEA; ISO

Identifier: GO:0001635
Synonyms: calcitonin gene-related polypeptide receptor activity; CGRP receptor
Parent terms: is a calcitonin family receptor activity
